cytoplasmic side of membrane
Homo sapiens, Harmonizome dataset COMPARTMENTS Text-mining Protein Localization Evidence Scores

The side of a membrane that faces the cytoplasm. (Gene Ontology, GO_0098562)

Set type: cellular component
Association: protein-cellular component associations from automated text-mining of biomedical literature
Measurement: association by text-mining

Genes (355):
SUCLG2 GNAQ ADCY2 RGS4 RGS2 GNB3 HBG2 RGS3 RHO RGS16 RGS14 RGS8 ARHGEF1 RGS12 PDC RIC8A RGS5 GNAS GNB5 RGS7 RGS6 RGS1 GRK2 PLEK ARHGEF12
PLCB2 RGS19 GPSM1 GNGT2 AKT1 GNAI2 GNA11 ADRB2 RAC2 ARRB1 PDCL MCF2 RGS11 CDC42 RGS10 FNDC1 RGS18 RIC8B ARHGEF25 GNG2 PIK3CG GPSM3 MBTPS1 RGS20 GNA15
SRC GNGT1 GNAZ RASD1 CCDC88A GPR176 KCNJ3 ZHX2 RACK1 S1PR2 HRAS RASD2 GNA13 RGS17 GNAT2 NGB RASA1 RAP2B TMTC1 S1PR1 F2R RAC3 RAC1 NUCB1 FZD2
PLEKHG2 GNA12 LRPAP1 GNG5 ARRB2 LGR4 RGS9 GNB4 NME2 GNAT1 PLCB1 S1PR4 RAB1B SRF SAR1A JUN SUCLG1 PIK3CB WDR26 ARF3 CHRM2 ADRA2A EDN1 C5AR1 GNB1
GNAO1 PTH CHRM1 PREX2 CALM2 CALM3 CALM1 KNG1 GNG3 KCTD12 CDKN2A LGR6 GNRHR CGB1 CCDC88C ITCH PRB1 SMO GPR68 KCNJ12 BTK AGTR1 PLEKHA6 LPAR2 NME3
FZD1 GRB2 GNAI3 NME4 RRAS2 ITK GNG10 FRMPD1 PLCH1 CCR8 PLCB3 CD47 INS DNAJC14 CXCL12 FYN PLD2 MAPK8 FPR1 ARF1 CAV1 KCNJ5 S1PR5 AKAP13 TRIM47
CGA AKAP10 KCNH3 GNA14 REM1 HERC1 RGS22 GNAT3 RAP1B NME1-NME2 LGR5 CYTH2 PAQR9 PIK3CA TTC1 FLOT1 NPS ADCY10 PLCG1 MGAM DVL1 FOS RSPO1 CLK2 NMB
ARHGAP1 S1PR3 GSTA3 GSTA2 GSTA4 CHRM3 GSTA1 LYN TXK RAP2A ARF6 PTH1R PIK3R6 EDNRA TULP2 CASR PAFAH1B3 OPRM1 PLCB4 CCL13 RAP1A SCTR PRKD1 CSK ACKR5
GPR4 EYA2 SAG CDC123 NME1 GNG11 PLD1 EGFR GRP TAS1R1 OR51E2 WNT3A IGF1 PLA2G1B PKD1 PAQR6 CXCR2 OPN5 HADHA DRD2 TBXA2R CXCR5 RASGRF1 CCR5 GIPC2
INSR SCGB2A2 PHPT1 CHRNG FZD6 PAK1 GIPC1 LCK UBXN11 SPHK1 RHEBL1 CCL1 GRK1 RARRES2 GNAI1 CAV3 E2F8 PTK2B TRPM1 BMX RAB8A DVL3 AXIN1 PTGER1 NGF
KCNN4 ADCYAP1 GPR6 RAB1A CAPRIN2 PDE3B NDUFB11 F2RL1 PGA4 PGA3 PTHLH SYK PAGE5 OXTR PTGS2 NMBR TNK2 CNR1 PDGFRB GRM5 ARHGEF3 TRAF3 MICOS13 ICMT TAC1
CXCL8 PIK3CD HNF4A MYL2 STMN2 KLHL2 DECR1 PCLAF KSR1 TAS1R3 BCL2L11 NOL3 RAB3A PTGER3 PPP1R9B CACNA1B GLP2R KCNJ14 PTGIR GABBR1 GLI1 CXCR1 PAQR3 LIPI CCR1
CCR3 RAP1GAP HADHB RND1 NF1 RBPJL ADCY5 SYNE1 ADGRG6 CFTR MAPK3 RPS6KB1 GPSM2 PTGER4 CETN1 PLCH2 MIR27B CCK VNN2 TULP3 LTB4R IRS1 PAK4 KLRB1 WNT9B
CSF1 ATF6B OPRL1 CREB1 FPR3 OPN4 STAT3 PROKR2 RAPGEF3 TSHR LCP1 ZP3 YES1 GRPR RPS6 NME7 RAB3B PSMC6 CXCL11 DDI1 TMED2 LCMT1 MAP2K1 ATN1 GLP1R
CAV2 SST ADCY6 SEMA3D ARHGEF18
